Signature: Bone_Dring04_8genes_MeanDiffByFunction
Species: Homo sapiens
Database: GeneSigDB
Description: Table 2 Signaling  Survival Genes with significant mean differences between t(4;14) and non-t(4;14) cases arranged according to function (functions derived from LocusLink http://www.ncbi.nlm.nih.gov/LocusLink)
Tissue: Bone
Study organism: Human
Platform: affy_HG-U95Av2
Source paper: PMID 15355895, Table2c1

Genes (7):
CASP2 DEDD DUSP10 FOXO3 HDAC1 IER3 MAPK14
